Organism: Homo sapiens
Source: miEAA, MNDR precursor

microRNAs (141):
- hsa-mir-376a-1
- hsa-mir-521-2
- hsa-mir-124-3
- hsa-mir-516b-2
- hsa-mir-138-2
- hsa-mir-3179-1
- hsa-mir-218-1
- hsa-mir-518a-2
- hsa-mir-181a-2
- hsa-mir-151a
- hsa-mir-129-1
- hsa-mir-103b-1
- hsa-mir-19b-1
- hsa-mir-3179-2
- hsa-mir-509-1
- hsa-mir-663a
- hsa-mir-550a-2
- hsa-mir-194-2
- hsa-mir-218-2
- hsa-mir-125b-2
- hsa-mir-513a-1
- hsa-mir-519a-1
- hsa-mir-320c-1
- hsa-mir-30c-1
- hsa-mir-101-2
- hsa-mir-1302-5
- hsa-mir-9-3
- hsa-mir-320c-2
- hsa-mir-24-2
- hsa-mir-196a-2
- hsa-mir-26a-2
- hsa-mir-129-2
- hsa-mir-153-1
- hsa-mir-516a-2
- hsa-mir-548a-3
- hsa-mir-548a-1
- hsa-mir-514a-3
- hsa-mir-16-1
- hsa-mir-550b-2
- hsa-mir-329-1
- hsa-mir-514a-1
- hsa-mir-203a
- hsa-mir-1-2
- hsa-mir-24-1
- hsa-mir-199a-2
- hsa-mir-92a-2
- hsa-mir-124-2
- hsa-mir-105-2
- hsa-mir-124-1
- hsa-let-7a-2
- hsa-mir-516a-1
- hsa-mir-512-2
- hsa-mir-320d-1
- hsa-mir-138-1
- hsa-mir-1233-2
- hsa-mir-519a-2
- hsa-mir-941-4
- hsa-mir-1302-8
- hsa-mir-450a-2
- hsa-mir-3130-1
- hsa-mir-135a-1
- hsa-mir-1302-1
- hsa-mir-1302-4
- hsa-mir-3179-3
- hsa-mir-515-1
- hsa-mir-1285-2
- hsa-mir-30c-2
- hsa-mir-9-1
- hsa-mir-7-2
- hsa-mir-3130-2
- hsa-let-7a-1
- hsa-mir-941-3
- hsa-mir-16-2
- hsa-mir-9-2
- hsa-mir-526a-2
- hsa-mir-548a-2
- hsa-mir-103a-2
- hsa-mir-664a
- hsa-mir-451a
- hsa-mir-371a
- hsa-let-7f-1
- hsa-mir-514a-2
- hsa-mir-512-1
- hsa-mir-92a-1
- hsa-mir-518a-1
- hsa-mir-329-2
- hsa-mir-1233-1
- hsa-mir-19b-2
- hsa-mir-320b-1
- hsa-mir-1-1
- hsa-mir-548d-1
- hsa-mir-1184-1
- hsa-mir-548d-2
- hsa-mir-181a-1
- hsa-mir-101-1
- hsa-mir-1285-1
- hsa-mir-486-1
- hsa-let-7f-2
- hsa-mir-526a-1
- hsa-mir-378d-2
- hsa-mir-1302-2
- hsa-mir-513a-2
- hsa-mir-515-2
- hsa-mir-509-2
- hsa-mir-133a-1
- hsa-mir-181b-2
- hsa-mir-128-2
- hsa-mir-550b-1
- hsa-mir-1302-3
- hsa-let-7a-3
- hsa-mir-181b-1
- hsa-mir-194-1
- hsa-mir-199a-1
- hsa-mir-376a-2
- hsa-mir-550a-1
- hsa-mir-1302-7
- hsa-mir-320b-2
- hsa-mir-196a-1
- hsa-mir-550a-3
- hsa-mir-516b-1
- hsa-mir-320d-2
- hsa-mir-103a-1
- hsa-mir-29b-1
- hsa-mir-105-1
- hsa-mir-29b-2
- hsa-mir-135a-2
- hsa-mir-7-3
- hsa-mir-378d-1
- hsa-mir-103b-2
- hsa-mir-1302-6
- hsa-mir-521-1
- hsa-mir-1972-1
- hsa-mir-450a-1
- hsa-mir-941-1
- hsa-mir-509-3
- hsa-mir-128-1
- hsa-mir-133a-2
- hsa-mir-125b-1
- hsa-mir-153-2
- hsa-mir-7-1
- hsa-mir-26a-1

microRNA set: Hand Foot and Mouth Disease
